Gene list: PMC7454314-supplementary File S2 (Degs) bbaa173.xlsx-Up Regulated-SHOB
Species: Homo sapiens
Database: Enrichr library Rummagene signatures
Study: PMC7454314
Set type: gene sets mined from supplementary tables of open-access papers
Resource: https://rummagene.com/

Labelled up (211):
SH3PXD2A, CYB5R2, ZFYVE26, SERPING1, SPN, SLC46A3, TUBG2, MST1L, PLA2G4B, PTPRM, MYB, SASH1, TRIM14, SLC47A2, EVL, ACO1, NCOA7, CUEDC1, BRICD5, LRP1, FAM156B, PARVG, SYNJ2BP, MARCO, ME3,
RHOT2, EPHX1, TCEA3, TXNRD2, ABCC3, GPNMB, NIPAL3, MX1, SCD, ABCC5, UPF2, SPIN1, NKTR, CTSB, CORO6, ACADVL, TCTN1, PKDCC, ESYT1, GRN, ACACB, STK39, FAM156A, MAN2C1, CD74,
ALDH3A2, MLEC, KIAA0319L, MTIF2, GGA2, LGALS3BP, C2CD2, TMEM74B, MAT2A, LAMA5, BPIFA1, SLCO2B1, SPATA20, GNL3L, DNASE2B, ACCS, LAMA1, CRYGS, XAF1, BBX, TFRC, SLC67A1, VTCN1, COLGALT1, CAPN3,
NRDE2, RND3, TAGLN, CLDN15, TMEM175, SF1, ITGAL, CALML4, IDUA, TRPV4, MUC20, INTS3, DCSTAMP, CLDN7, LY6E, ERICH3, ANKS1A, RDH10, BBS2, HACD3, DGLUCY, ANKMY1, MYOF, INF2, PNPLA7,
RMDN3, OAS2, C8A, CFB, MICAL1, FGFR3, KIFC2, ZDHHC8, SIGLEC10, FFAR4, SLFN11, MST1, MYO6, HDDC2, IGFBP2, FBP1, FOLR1, SCO2, CHCHD10, STK36, DNAH1, CCDC9B, KCTD12, SUN1, DDIAS,
HIBADH, CES4A, TTC17, IL17RB, ACER3, RASSF4, TMEM63A, SPIRE2, SLC47A1, SLC2A9, PLA2G15, SUGP2, TPM2, FOSB, STK11IP, MSR1, RSRP1, KMO, ATP1B1, NFIX, TRIP6, PROS1, SLC4A11, BIRC7, RGS12,
MZF1, SLFN13, CORO2A, UVSSA, RAPGEF3, PDE1B, PLCB2, SLC19A3, ATP2A2, SHROOM3, NUDT14, PTK2, MLPH, MX2, BNIPL, GNA11, ALDH3A1, STAT2, PPARG, TNPO2, SGSM2, MAP4K1, PAN2, CARD9, LTA4H,
TLR7, GLDN, GSTT1, SACK1H, EPAS1, NOL8, ECHDC2, SIGLEC11, PCED1B, TTC3, PKD2L1, MSLN, PEX14, ALDH3B1, DGKQ, DENND2B, ACSS1, MUC13, TARBP1, C8B, MAPK8IP3, PRAM1, ZFP3, LZTR1, SIGLEC16,
KCNAB1, NRBP2, ABL2, NPEPL1, KAT2A, TAF1C, HK3, UBA7, JMJD7-PLA2G4B, NR4A3, SHTN1
